# Human betaherpesvirus 6B Helicase/primase complex (gene: U77)

Organism: Homo sapiens
Source: Enrichr library Virus-Host PPI P-HIPSTer 2020
Set type: human proteins that interact, or are predicted to interact, with a virus or viral protein
Resource: http://phipster.org/

Genes (60):
ABI1 ABI3 ABL1 AP2A1 ASAP1 ASAP2 ATM BCAR1 BLK BRCA1 CD2AP CRK DLG2 DLG3 FYN GRAPL GRB2 HCK KALRN LYN MAP3K10 MAP3K9 MIA MIA2 MIA3
MNMIP1 NCK1 OTOR PPP1R13B Q66K37 RAD23B RB1 RBL1 RBL2 RIMBP3 SFN SH2D1B SH3RF1 SH3RF2 SH3RF3 SH3YL1 SKAP2 SLA2 SRC SRMS STAC STAC2 STAT1 STAT3 TNK1
UBC UBD VCAM1 VCP YWHAB YWHAE YWHAG YWHAH YWHAQ YWHAZ
